Organism: Sus scrofa
Source: miEAA, miRBase Seed family mature

microRNAs (1):
ssc-miR-382

microRNA set: AGUUGUU
